Relations of Homo sapiens PGF in curated interaction databases, through Pathway Commons

PGF interacts with DDX39A (BioGRID) [PMID 32393512]; FLT1 (BIND/IntAct/DIP/BioGRID/HPRD) [PMID 8700872, 9452434, 11069911, 14684734, 20660291]; GCM1 (IntAct) [PMID 22778138]; HTT (BIND) [PMID 15936278]; NRP1 (BIND/BioGRID/HPRD) [PMID 11986311]; NRP2 (BIND/HPRD) [PMID 10748121]; RIGI (BioGRID) [PMID 32513696]; RNF123 (BioGRID) [PMID 29676528]; VEGFA (IntAct/DIP/BioGRID/HPRD) [PMID 8621715, 12086892, 12796773, 25241761].